Organism: Mus musculus
Source: miEAA, miRTarBase mature

microRNAs (5):
mmu-miR-17-5p, mmu-miR-19b-3p, mmu-miR-26a-5p, mmu-miR-301b-3p, mmu-miR-340-5p

microRNA set: Socs6
